microRNA: mmu-miR-206-5p
Species: Mus musculus
Database: DIANA-TarBase v9

Targets supported by HITS-CLIP (7):
U2af2 Klk7 Iqgap1 Anapc10 Afg3l2 Grsf1 Castor1
